GOBP_MITOCHONDRIAL_PROTEIN_IMPORT_PATHWAY
Mus musculus, MSigDB 2026.2.Mm, GO biological process

mitochondrial protein import pathway

Exact source: GO:7770058

Members (42):
- Tomm40 (translocase of outer mitochondrial membrane 40)
- Timm13 (translocase of inner mitochondrial membrane 13)
- Samm50 (SAMM50 sorting and assembly machinery component)
- AU015836 (expressed sequence AU015836)
- Timm23 (translocase of inner mitochondrial membrane 23)
- Agk (acylglycerol kinase)
- Grpel2 (GrpE-like 2, mitochondrial)
- Tomm7 (translocase of outer mitochondrial membrane 7)
- Mtch2 (mitochondrial carrier 2)
- Timm17a (translocase of inner mitochondrial membrane 17a)
- Gfer (growth factor, augmenter of liver regeneration)
- Timm17b (translocase of inner mitochondrial membrane 17b)
- Timm8a1 (translocase of inner mitochondrial membrane 8A1)
- Tomm20 (translocase of outer mitochondrial membrane 20)
- Chchd4 (coiled-coil-helix-coiled-coil-helix domain containing 4)
- Tomm22 (translocase of outer mitochondrial membrane 22)
- Dnajc15 (DnaJ heat shock protein family (Hsp40) member C15)
- Grpel1 (GrpE-like 1, mitochondrial)
- Tomm70a (translocase of outer mitochondrial membrane 70A)
- Ndufa13 (NADH:ubiquinone oxidoreductase subunit A13)
- Hspd1 (heat shock protein 1 (chaperonin))
- Timm22 (translocase of inner mitochondrial membrane 22)
- Timm50 (translocase of inner mitochondrial membrane 50)
- Dnajc19 (DnaJ heat shock protein family (Hsp40) member C19)
- Tomm20l (translocase of outer mitochondrial membrane 20-like)
- Tomm40l (translocase of outer mitochondrial membrane 40-like)
- Tomm34 (translocase of outer mitochondrial membrane 34)
- Gm45799
- Ccs (copper chaperone for superoxide dismutase)
- Romo1 (reactive oxygen species modulator 1)
- Timm21 (translocase of inner mitochondrial membrane 21)
- Dnlz (DNL-type zinc finger)
- Hsp90aa1 (heat shock protein 90, alpha (cytosolic), class A member 1)
- Mtch1 (mitochondrial carrier 1)
- Timm29 (translocase of inner mitochondrial membrane 29)
- Pam16 (presequence translocase-asssociated motor 16)
- Timm44 (translocase of inner mitochondrial membrane 44)
- Timm10 (translocase of inner mitochondrial membrane 10)
- Timm9 (translocase of inner mitochondrial membrane 9)
- Hspa4 (heat shock protein family A (Hsp70) member 4)
- Trmt10b (tRNA methyltransferase 10B)
- Aifm1 (apoptosis-inducing factor, mitochondrion-associated 1)
